Viral_Urosevic07_75genes
Homo sapiens, GeneSigDB

Supplementary Table 1. Differentially Expressed Genes Ad.-IFNG vs. Ad-null

Tissue: Viral
Study organism: Human
Platform: affy_HG-U95Av2
Source paper: PMID 17823660, TableS1c1

Genes (70):
- AC008268.3
- ADAM28 (ADAM metallopeptidase domain 28)
- ADAMDEC1 (ADAM like decysin 1)
- ADRB2 (adrenoceptor beta 2)
- AK1 (adenylate kinase 1)
- ANP32E (acidic nuclear phosphoprotein 32 family member E)
- ATM (ATM serine/threonine kinase)
- BLVRA (biliverdin reductase A)
- BTD (biotinidase)
- CCL2 (C-C motif chemokine ligand 2)
- CCRL2 (C-C motif chemokine receptor like 2)
- CD200 (CD200 molecule)
- CIAPIN1 (cytokine induced apoptosis inhibitor 1)
- COQ8A (coenzyme Q8A)
- CRYBG1 (crystallin beta-gamma domain containing 1)
- CTSK (cathepsin K)
- CTSL (cathepsin L)
- CXCL8 (C-X-C motif chemokine ligand 8)
- CXCL9 (C-X-C motif chemokine ligand 9)
- CYP1B1 (cytochrome P450 family 1 subfamily B member 1)
- DAPK1 (death associated protein kinase 1)
- DENND2B (DENN domain containing 2B)
- DTYMK (deoxythymidylate kinase)
- FGL2 (fibrinogen like 2)
- FHL1 (four and a half LIM domains 1)
- FKTN (fukutin)
- FTH1 (ferritin heavy chain 1)
- GABBR1 (gamma-aminobutyric acid type B receptor subunit 1)
- GOT1 (glutamic-oxaloacetic transaminase 1)
- GPR171 (G protein-coupled receptor 171)
- GPR19 (G protein-coupled receptor 19)
- HCAR3 (hydroxycarboxylic acid receptor 3)
- HEXA (hexosaminidase subunit alpha)
- HFE (homeostatic iron regulator)
- HLA-DRA (major histocompatibility complex, class II, DR alpha)
- IDO1 (indoleamine 2,3-dioxygenase 1)
- IFNG (interferon gamma)
- IL1B (interleukin 1 beta)
- INPP4B (inositol polyphosphate-4-phosphatase type II B)
- JCHAIN (joining chain of multimeric IgA and IgM)
- KDR (kinase insert domain receptor)
- KRT86 (keratin 86)
- LGALS3 (galectin 3)
- LIPA (lipase A, lysosomal acid type)
- LYZ (lysozyme)
- MLLT11 (MLLT11 transcription factor 7 cofactor)
- MYO1D (myosin ID)
- NINL (ninein like)
- PDE4B (phosphodiesterase 4B)
- PIAS3 (protein inhibitor of activated STAT 3)
- PLA2G7 (phospholipase A2 group VII)
- PLAAT3 (phospholipase A and acyltransferase 3)
- PSKH1 (protein serine kinase H1)
- PTEN (phosphatase and tensin homolog)
- PTPRM (protein tyrosine phosphatase receptor type M)
- RANBP3 (RAN binding protein 3)
- RBM25 (RNA binding motif protein 25)
- SEC23IP (SEC23 interacting protein)
- SEPHS2 (selenophosphate synthetase 2)
- SF3B1 (splicing factor 3b subunit 1)
- SLC5A3 (solute carrier family 5 member 3)
- STK4 (serine/threonine kinase 4)
- TBC1D31 (TBC1 domain family member 31)
- TIMELESS (timeless circadian regulator)
- TLR2 (toll like receptor 2)
- TNFAIP2 (TNF alpha induced protein 2)
- TNFAIP3 (TNF alpha induced protein 3)
- TOP2A (DNA topoisomerase II alpha)
- TRIM22 (tripartite motif containing 22)
- VEGFA (vascular endothelial growth factor A)
